ZNF83 (zinc finger protein 83)
Homo sapiens, ChEA3 tissue library, prostate

Content: genes co-expressed with the factor in samples of this tissue

Co-expressed genes (300):
CFLAR, NKTR, PNISR, GTF2IRD2, ZNF224, BAZ2B, ZNF814, AHI1, ZMAT1, ATXN3, ZNF841, SLC25A27, ENOSF1, GSDMB, ANKRD36, NPHP3, ZNF333, REV3L, SYTL4, NPIPB4, POLR2J3, GTF2IRD2B, SECISBP2, ZNF562, TTLL3,
CCDC125, ZFP14, TRIM38, ALPK1, N4BP2L2, ZNF445, ACOT11, WTIP, ZNF160, RP11-124L9.2, HERC2P9, ZNF587, MPDZ, LRCH3, CHD2, TRIM56, APOL4, ZNF506, SHPRH, OPHN1, ARID1B, GARRE1, REL, ZNF493, CARINH,
EFHC1, AP000347.2, ZNF875, CRYBB2P1, GPRASP1, SMAD2, CATSPER2, PLEKHA5, LUC7L, ARL17B, DMD, AC073333.1, ZSCAN30, ZNF440, FAM241A, CEP95, HOOK3, NOPCHAP1, AC009060.1, CSPG4P12, MRNIP, FGF13, NPIPB5, RGPD6, MAGI2,
ATP9B, UBAP1L, ECHDC2, PCSK7, WDR27, ZNF767P, HLA-DQA1, ABCA5, AOPEP, TSHZ2, WSB1, STAG3, AKR1B15, CFAP44, CHD9, GOLGA8N, ZNF292, ZNF483, ZNF793, ICA1L, MDM4, GK5, SORBS2, KLRD1, TCAF2,
ATXN1, ZNF331, DMTF1, CFAP70, FAM227A, ZNF37BP, XAF1, ZNF532, CDKL5, RORA, MBD5, ERVW-1, TMEM212, ZNF891, ZNF667, C12orf76, SLC27A1, MPV17L, KYNU, ARMCX4, SMG1P7, HYPK, PHYKPL, STAG3L5P, HELB,
NPIPA1, ABCA9, B4GALNT2, NAIP, MTRFR, PBX1, MLYCD, AL023806.1, RP11-9J18.1, BOD1L1, CLN5, CYB5R4, GARNL3, L3MBTL1, RPAP2, FSIP2, INTU, FRK, RGPD5, KLF8, RGPD8, ZNF439, RP11-437B10.1, ZBTB20, STARD9,
DDX17, AL136097.1, NEDD4, GPM6B, RASGEF1B, ABCA6, ORC4, LPP, RP11-274B21.1, CCDC122, AGO3, FAM47E, TTC14, ALG11, MYO9A, ZNF26, ITGA1, SMG1, NIBAN3, MIPOL1, PTCHD1, ANKRD36B, EZH1, PHC3, CLK3,
TNRC6B, RUFY3, LINC02898, GABPB2, ZNF552, KIR3DX1, TEX9, ZNF280D, SPDYE16, TET2, ZNF587B, RP11-10O17.1, LRRC37A3, TVP23C, C2CD3, SLC35E3, OLA1P3, BLTP1, NSUN5P1, WDPCP, GATAD1, ZNF621, BCL2, FNBP4, OGG1,
C4BPB, ZNF431, ZNF33A, ARL10, TCTN1, FARP1, SLC27A5, LONRF2, CACNB4, RP11-455G16.1, ADCY2, GOLGA2P5, FAM221A, UNC80, CA5B, ZNF611, PAPPA, KANSL1, SYNE1, RBM5, USP49, CARD8, AC024560.3, GCC2, MAPK10,
SHROOM4, RIC3, SBF2, CHST12, ANKLE1, FBXL20, ZNF417, ODF2L, PARD3B, DMAC2L, PPP1R12B, TMEM45A, OGT, LRP2BP, SLC22A5, RPL32P3, RBM47, ZNF519, HINFP, CLMN, KPNA5, CPLANE1, ASTN2, RPS6KA5, GSTM2,
KDM5D, HPS4, GSG1, PDE6A, ZNF274, AMN1, CCDC66, ZNF117, MEIS1, SLFN12L, UBN2, TRIM52, PIGL, ZNF470, CC2D2A, CEP43, SCAND2P, NFKBIZ, STK33, NHSL2, TSSC2, AAK1, CNKSR3, GSAP, NOTCH2NLA,
PLA2R1, BCAS3, AFDN, POU5F2, SMARCA2, CREBRF, ABI2, MYORG, TCF4, HERC2P8, MPPED2, SPEF2, FRMD4A, SULT1B1, ASPA, LTO1, ERV3-1, TBCK, TNRC6A, HERC2P5, AC017081.1, AC017081.3, ATXN7, ZNF670-ZNF695, ASB3
